Organism: Rattus norvegicus
Source: Alliance of Genome Resources disease annotations
Evidence codes: IEA electronic annotation

Associated genes (1):
- Ush1g (USH1 protein network component sans): implicated via orthology, IEA based on USH1G (Hsa), Ush1g (Mmu)

Disease: Usher syndrome type 1G
An Usher syndrome type 1 that has material basis in caused by homozygous or compound heterozygous mutation in the USH1G gene on chromosome 17q25.
Identifier: DOID:0110834
Synonyms: USH1G; Usher syndrome type IG
Parent terms: is a Usher syndrome type 1
